Gene list: PMC3728595-srep02327-s1.pdf-16-IRF4 IRF4
Species: Homo sapiens
Database: Enrichr library Rummagene transcription factors
Study: PMC3728595
Set type: gene sets mined from supplementary tables of open-access papers
Resource: https://rummagene.com/

Genes (73):
ALG14 APMAP ARHGAP4 BIN1 BMP6 CASP3 CBX7 CCDC167 CD74 CEPT1 COL9A2 CRLF3 DAGLB DYNLL2 EBF1 EHD1 ELF4 ERN1 ERO1A GATD1 GGA2 GGH GIPR GNB5 GPR180
GPRC5D KCTD13 LIMS1 LMAN2 LRPAP1 MDM2 METTL4 MORF4L2 MRPL13 MTSS1 MYO1E NANS NT5C NUDCD3 NUP214 ORAI3 PARM1 PPP1R12C PRKCB PRKCE PRRC2B PSMA4 RASSF1 RFX5 RGS19
RNF44 SF1 SGCE SIPA1L1 SLC1A5 SLC39A7 SMCR8 SNX22 SRPRA TGFB1 TIMM17A TMEM214 TP53INP1 TPCN1 TRAK1 TXNDC17 UBA5 UBXN4 UNC119 UTP25 XKRX XYLT2 ZNF516
